# synaptic vesicle priming

Organism: Drosophila melanogaster
Source: Gene Ontology annotations
Aspect: biological process
Evidence codes: IBA biological aspect of ancestor; IDA direct assay; IMP mutant phenotype; NAS non-traceable author statement

A process that converts synaptic vesicles to a state of competence for calcium triggered fusion with the active zone membrane by bringing the two membranes into very close proximity. Priming typically (but not always) occurs after docking (Jahn and Fasshauer, 2012). Primed vesicles are also capable of spontaneously fusing with the active zone membrane.

Genes annotated directly (13):
- alphaSnap (alpha Soluble NSF attachment protein): involved in, NAS PMID:10798391
- comt (comatose): involved in, NAS PMID:10798391
- gammaSnap1 (gamma Soluble NSF attachment protein 1): involved in, NAS PMID:10798391
- gammaSnap2 (gamma Soluble NSF attachment protein 2): involved in, NAS PMID:10798391
- Nsf2 (N-ethylmaleimide-sensitive factor 2): involved in, NAS PMID:10798391
- Rop (Ras opposite): involved in, NAS PMID:10798391
- Snap25 (Synaptosomal-associated protein 25kDa): involved in, IDA PMID:19706552; IBA
- Snapin (SNAP associated protein): involved in, NAS PMID:10798391
- stac (staccato): involved in, NAS PMID:10798391
- unc-13 (unc-13): involved in, IMP PMID:27526206; IBA
- unc-13-4A (unc-13-4A): involved in, NAS PMID:10798391
- Vap33 (VAMP-associated protein 33kDa): involved in, NAS PMID:10798391
- Vps45 (Vacuolar protein sorting 45): involved in, NAS PMID:10798391

Genes annotated directly: involved in, IBA (4):
- Fife (fife)
- Rim (Rab3 interacting molecule)
- Snap24 (Synaptosomal-associated protein 24kDa)
- Snap29 (Synaptosomal-associated protein 29kDa)

Identifier: GO:0016082
Parent terms: is a protein-containing complex assembly; is a exocytic process; part of synaptic vesicle exocytosis
